# TATA-box binding protein associated factor 1 family (TAF1)

Organism: Homo sapiens
Source: HGNC gene groups

TATA-box binding-protein associated factor 1 (TAF1) plays a key role in the initiation of RNA polymerase II (pol II)-dependent transcription. TAF1 is best known for being part of a protein complex with TBP and other TAFs, forming the basal transcription factor IID (TFIID), which is an essential component of the RNA pol II initiation complex. Similarly to all other TAFs, TAF1 is a highly conserved protein, which has undergone only limited changes throughout eukaryotic evolution. This testifies to the central role TAF1 plays in eukaryotic transcription regulation. TAF1L is a intronless paralog of TAF1 that probably arose from a retrotransposon gene insertion. It can be translated into an intact protein which shows approximately 95% amino acid homology with TAF1. TAF1L has been proposed to compensate for TAF1 in spermatocytes, where TAF1L is exclusively expressed. References: PMID:39323550.

Members (2):
- TAF1 (TATA-box binding protein associated factor 1)
- TAF1L (TATA-box binding protein associated factor 1 like)

Identifier: HGNC group 3717
